Gene list: CLDN8
Species: Homo sapiens
Database: Harmonizome dataset Pathway Commons Protein-Protein Interactions
Description: claudin 8. This gene encodes a member of the claudin family. Claudins are integral membrane proteins and components of tight junction strands. Tight junction strands serve as a physical barrier to prevent solutes and water from passing freely through the paracellular space between epithelial or endothelial cell sheets, and also play critical roles in maintaining cell polarity and signal transductions. This protein plays important roles in the paracellular cation barrier of the distal renal tubule, and in the paracellular barrier to prevent sodium back-leakage in distal colon. Differential expression of this gene has been observed in colorectal carcinoma and renal cell tumors, and along with claudin-7, is an immunohistochemical marker for the differential diagnosis of chromophobe renal cell carcinoma and renal oncocytoma.[provided by RefSeq, May 2010] (NCBI Entrez Gene Database, 9073)
Link: http://www.ncbi.nlm.nih.gov/gene/9073
Set type: interacting protein
Association: protein-protein associations from low-throughput or high-throughput protein-protein interaction data
Measurement: association by data aggregation

Genes (1):
TJP1
